Organism: Homo sapiens
Source: Harmonizome dataset Reactome Pathways 2014
Set type: pathway

Genes (7):
BANF1, LEMD2, VRK1, EMD, LEMD3, VRK2, TMPO

Gene list: Clearance of Nuclear Envelope Membranes from Chromatin
Link: http://www.reactome.org/PathwayBrowser/#/R-HSA-2993913
